Gene list: SUMO2
Organism: Homo sapiens
Source: Harmonizome dataset Hub Proteins Protein-Protein Interactions
Set type: hub protein
Association: protein-hub protein associations from aggregated protein-protein interaction data
Measurement: association by data aggregation
small ubiquitin-like modifier 2. This gene encodes a protein that is a member of the SUMO (small ubiquitin-like modifier) protein family. It functions in a manner similar to ubiquitin in that it is bound to target proteins as part of a post-translational modification system. However, unlike ubiquitin which targets proteins for degradation, this protein is involved in a variety of cellular processes, such as nuclear transport, transcriptional regulation, apoptosis, and protein stability. It is not active until the last two amino acids of the carboxy-terminus have been cleaved off. Numerous pseudogenes have been reported for this gene. Alternate transcriptional splice variants, encoding different isoforms, have been characterized. [provided by RefSeq, Jul 2008] (NCBI Entrez Gene Database, 6613)
Link: http://www.ncbi.nlm.nih.gov/gene/6613

Genes (160):
CNTN2, RCOR2, SMCHD1, PTPRS, ZBTB25, BRCA1, RANGAP1, SOX10, RCOR3, DCD, BLM, TP53BP1, PAFAH1B3, SLX4, ZBED1, CUL3, MEF2D, CENPC, VIM, EFNA1, HDAC9, XRCC5, NBN, HSPA1A, GATAD2B,
CHN2, IPO5, UBA5, PARN, TMPO, RBL1, CARS1, LAMA4, ATF7IP, RPL3, TUBA1B, ERCC4, PHF5A, MRE11, MTA2, ENO1, TPR, EEF1A1, MSX1, ATRX, SENP3, HSP90AB1, FOS, PIAS1, EXOSC10,
MSH2, EEF1G, TUBB, NOP2, TOP2A, DDX3X, RUVBL1, TUBB6, KALRN, HSF2, GUSBP1, ZMYM2, KDM1A, TRAF1, MTA1, PML, PSMD11, COX17, USP28, DDX17, TRIM26, RNF2, CHAF1B, EXOSC9, RBBP7,
EME1, BMAL1, ZBTB2, TP53BP2, JUN, RCOR1, HNRNPF, CCNE2, TRIM28, TEX10, ZNF496, LEF1, SP100, RERE, CRELD1, DDX21, SETDB1, HSPA9, POGZ, ANXA1, UBA2, ZMYM4, HDAC2, CTNND1, SAE1,
ZBTB33, COXFA4L2, DAXX, BAZ1A, SOX6, HDAC4, SSRP1, TOP2B, BAZ1B, HNRNPH1, NPM1, SUPT16H, PRKDC, CUX1, ZNF451, HDAC1, CHD4, HSPA8, TWNK, TDG, ZMAT3, CHD3, HNRNPK, MDN1, TUBB4B,
TRIML2, UBE2I, RBBP4, NOL9, MUS81, SLX4IP, HP1BP3, SUMO2, RAD50, PLAUR, TIMP1, PHF8, CHAF1A, MDC1, EVA1A, MAF1, TRIM63, PFKM, MKI67, LAS1L, SENP2, RAD54L2, NUMA1, CHAMP1, RANBP2,
MYB, PELP1, CAD, CDCA8, PIAS4, SRRT, AHNAK, RPL4, PIAS2, XRCC6
